# siderophore transport (GO:0015891)

Organism: Homo sapiens
Source: miEAA, GO Annotations indirect mature

microRNAs (3):
- hsa-miR-138-5p
- hsa-miR-3529-3p
- hsa-miR-5195-5p
